Organism: Mus musculus
Source: Rat Genome Database disease ontology annotations
Evidence codes: IMP mutant phenotype; ISO sequence orthology

Genes annotated directly (2):
- Poldip2 (polymerase (DNA-directed), delta interacting protein 2): treatment, IMP PMID:32790044
- Mir146 (microRNA 146): ISO PMID:26155141

Disease: streptococcal meningitis
A bacterial meningitis that has material basis in streptococcal bacteria.
Identifier: DOID:11574
Parent terms: is a bacterial meningitis
